B cell, Peripheral blood, Melanoma
Homo sapiens, CellMarker 2.0

Cell Ontology: CL:0000236
Papers: Discovery of specialized NK cell populations infiltrating human melanoma metastases. JCI insight 2019 (PMID 31801909)
Tissue: Peripheral blood
Condition: Melanoma

Marker genes (3):
- IGHG1 (immunoglobulin heavy constant gamma 1 (G1m marker)): experiment (PMID 31801909)
- IGHG2 (immunoglobulin heavy constant gamma 2 (G2m marker)): experiment (PMID 31801909)
- JCHAIN (joining chain of multimeric IgA and IgM): experiment (PMID 31801909)
